adult behavior
Mus musculus, miEAA, miRPathDB GO Biological process mature

microRNAs (2):
mmu-miR-142a-5p, mmu-miR-186-5p
